GO0048872 homeostasis of number of cells
Mus musculus, miEAA, miRWalk GO mature

microRNAs (8):
mmu-miR-124-3p mmu-miR-125b-5p mmu-miR-150-5p mmu-miR-155-5p mmu-miR-219a-5p mmu-miR-29b-3p mmu-miR-541-5p mmu-miR-758-3p
